Solenopsis sp. B0_151: curated Gene Ontology annotations
Source: UniProt-GOA
Evidence codes: ISS sequence or structural similarity

extracellular region (cellular component, GO:0005576)
- Gp-9 (Pheromone-binding protein Gp-9): located in, ISS

social behavior (biological process, GO:0035176)
- Gp-9: involved in, ISS
